Organism: Homo sapiens
Source: miEAA, miRPathDB GO Biological process mature

microRNAs (1):
hsa-miR-92a-3p

microRNA set: establishment of body hair planar orientation
